GO term: tRNA (N(6)-L-threonylcarbamoyladenosine(37)-C(2))-methylthiotransferase activity
Species: Arabidopsis thaliana
Database: Gene Ontology annotations
Description: Catalysis of the reaction: N(6)-L-threonylcarbamoyladenosine(37) in tRNA + [sulfur carrier]-SH + AH2 + 2 S-adenosyl-L-methionine = 2-methylsulfanyl-N(6)-L-threonylcarbamoyladenosine(37) in tRNA + [sulfur carrier]-H + 5'-deoxyadenosine + L-methionine + A + S-adenosyl-L-homocysteine + 2 H+.
Identifier: GO:0035598
Synonyms: N6-threonylcarbomyladenosine methylthiotransferase activity; t6A methylthiotransferase activity
Parent terms: is a methylthiotransferase activity; is a catalytic activity, acting on a tRNA
Aspect: molecular function
Evidence codes: IBA biological aspect of ancestor; IEA electronic annotation

Genes annotated directly (1):
- AT1G72090 (Methylthiotransferase): enables, IEA; IBA
